Orconectes australis: curated Gene Ontology annotations
Source: UniProt-GOA
Evidence codes: ISS sequence or structural similarity

plasma membrane (cellular component, GO:0005886)
- RHO (Rhodopsin): located in, ISS
